# protein expression reduced WBPhenotype:0000120

Organism: Caenorhabditis elegans
Source: WormEnrichr library RNAi Phenotypes WormBase 2018
Set type: genes associated with a phenotype

Genes (222):
hcp-6, F22F7.7, git-1, hip-1, act-5, F22B5.10, shc-1, ptp-3, drp-1, capg-1, pop-1, gsk-3, D2063.1, Y19D2B.1, ZK637.14, rml-1, age-1, unc-73, famh-136, rsbp-1, pes-9, W03F9.1, ced-5, unc-116, apr-1,
Y69E1A.3, crt-1, kin-1, eef-1A.2, rec-8, rict-1, ufc-1, mars-1, act-1, zig-12, cysl-1, mdt-22, pat-2, sft-4, him-4, unc-52, pab-1, clpp-1, act-2, smg-8, gna-2, unc-97, let-502, zyx-1, spv-1,
gldi-9, syd-2, unc-16, pdk-1, atn-1, wve-1, hbl-1, egc-3, ndrr-1, air-1, Y43F8B.2, let-92, let-363, ced-9, paa-1, eva-1, cav-1, arx-4, ltah-1.2, eef-1B.1, pkn-1, pak-1, let-60, wip-1, F42H10.3,
set-18, klc-2, rars-1, crn-1, arrd-15, air-2, par-3, vps-35, F31F4.1, sur-6, epi-1, inso-1, hsp-6, gei-15, akt-1, vab-10, T25B9.5, daf-18, eef-1A.1, unc-103, mans-1, lrp-1, pxl-1, har-1, F25H2.4,
car-1, cyb-2.2, daf-16, ptp-1, D1007.4, cutc-1, oga-1, bir-1, daf-2, kle-2, eif-1, mel-28, fln-2, cyb-2.1, nap-1, elt-2, sdn-1, act-4, pbs-2, plp-1, dep-1, gyg-1, skn-1, eef-1G, icd-1,
eef-2, dyn-1, ifg-1, rho-1, mdt-15, pat-6, adm-2, abi-1, pept-1, tmie-1, plc-3, arf-1, bre-1, pck-1, Y43F8B.3, rack-1, snr-6, cyb-1, unc-62, C47B2.2, vav-1, clp-1, snx-1, T08B2.11, wsp-1,
ppk-1, C04G6.4, cye-1, tln-1, abl-1, act-3, T12D8.9, M79.2, csn-5, spd-2, gex-2, fzo-1, pfn-1, phb-2, pars-2, ifa-1, taf-5, aldo-1, tsp-8, klc-1, Y52D5A.2, hgo-1, mix-1, ced-10, hop-1,
set-16, pat-3, inpp-1, chs-1, arx-1, tba-4, eif-2Bdelta, rnr-1, atfs-1, pigb-1, ufd-1, pat-4, F25H2.12, nssp-4, nfm-1, fnta-1, eif-1.A, Y1A5A.1, kin-21, erm-1, mlp-1, sorb-1, lmn-1, par-5, npp-20,
dpy-27, rnr-2, sip-1, Y57G11C.3, gtl-2, deb-1, ftt-2, gex-3, unc-112, nhx-2, ltd-1, vha-9, ttll-12, F26A3.4, fem-2, cnt-1, lpin-1, tns-1, pfd-2, phb-1, mpk-1, pkc-3
